Organism: Homo sapiens
Source: Harmonizome dataset GAD Gene-Disease Associations
Set type: disease
Association: gene-disease associations curated from genetic association studies
Measurement: genetic association by data aggregation from genome-wide association and other genetic association studies

Genes (19):
- AHCY (adenosylhomocysteinase)
- BHMT (betaine--homocysteine S-methyltransferase)
- BHMT2 (betaine--homocysteine S-methyltransferase 2)
- CBS (cystathionine beta-synthase)
- COMT (catechol-O-methyltransferase)
- ENOSF1 (enolase superfamily member 1)
- FOLH1 (folate hydrolase 1)
- MTHFD1 (methylenetetrahydrofolate dehydrogenase, cyclohydrolase and formyltetrahydrofolate synthetase 1)
- MTHFR (methylenetetrahydrofolate reductase)
- MTR (5-methyltetrahydrofolate-homocysteine methyltransferase)
- MTRR (5-methyltetrahydrofolate-homocysteine methyltransferase reductase)
- NNMT (nicotinamide N-methyltransferase)
- PON1 (paraoxonase 1)
- PON2 (paraoxonase 2)
- SHMT1 (serine hydroxymethyltransferase 1)
- SLC19A1 (solute carrier family 19 member 1)
- TCN1 (transcobalamin 1)
- TCN2 (transcobalamin 2)
- TYMS (thymidylate synthetase)

Gene set: hyperhomocysteinemia
An amino acid metabolic disorder that involves an abnormally large level of homocysteine in the blood. (Human Disease Ontology, DOID_9279)
